Dimethylamiloride
Homo sapiens, Probes & Drugs

Targets (12):
- CHRM1 (cholinergic receptor muscarinic 1): biochemical pActivity 5.25
- SLC9A3 (solute carrier family 9 member A3): biochemical pActivity 4.85; cellular pActivity 4.85
- CYP3A4 (cytochrome P450 family 3 subfamily A member 4): biochemical pActivity 5.0
- SLC9A1 (solute carrier family 9 member A1): biochemical pActivity 10.8; cellular pActivity 7.64
- CYP1A2 (cytochrome P450 family 1 subfamily A member 2): biochemical pActivity 6.0
- SLC9A2 (solute carrier family 9 member A2): biochemical pActivity 6.6
- RAD52 (RAD52 DNA repair protein): biochemical pActivity 4.75
- MAPT (microtubule associated protein tau): biochemical pActivity 6.9
- TSHR (thyroid stimulating hormone receptor): biochemical pActivity 4.6
- NFO: biochemical pActivity 5.0
- ALKBH5 (alkB homolog 5, RNA demethylase): biochemical pActivity 5.7
- FTO (FTO alpha-ketoglutarate dependent dioxygenase): biochemical pActivity 6.47
